PMC8068315-NIHMS1689264-supplement-3.xlsx-2 NoDrug Down-Gene
Homo sapiens, Enrichr library Rummagene signatures

Study: PMC8068315
Set type: gene sets mined from supplementary tables of open-access papers
Resource: https://rummagene.com/

Labelled down (50):
ACVR1B, ACVRL1, BMP2K, BRAF, BUB1B, CAMK1G, CAMKV, CDC42BPA, CILK1, EPHB4, ERBB2, ERBB3, ERN2, FLT3, FRK, LTK, MAP3K13, MKNK1, MTOR, NME6, NTRK1, PDK2, PIK3C2B, PIK3R4, PIP4K2A,
PLK1, PPP1R15A, PPP1R17, PPP1R36, PPP1R7, PPP1R8, PPP2R1A, PPP5C, PPP6R2, PRKACA, PRKACB, PRKDC, PTP4A1, PTPN22, RIOK2, RIPK3, RYK, SBF2, SMG1, SSU72, STK31, STRADB, TGFBR1, TRRAP, WNK3
